Pathway: dTMP de novo biosynthesis (mitochondrial)
Species: Saccharomyces cerevisiae
Database: YeastCyc, ConsensusPathDB

Genes (4):
CDC21, DFR1, SHM1, SHM2
